PMC9472610-jvi.00774-22-s0002.xlsx-Sheet1-Table S1 IRF1 Target Genes In The Molecular Signatures Database IRF1
Homo sapiens, Enrichr library Rummagene transcription factors

Study: PMC9472610
Set type: gene sets mined from supplementary tables of open-access papers
Resource: https://rummagene.com/

Genes (50):
TWIST1 VGLL4 SOX14 DNASE1L3 NEDD4 PAX6 DUSP10 PRKD2 PITX2 PROX1 PITX1 LSM6 CASZ1 SEMA7A PDCD10 CGA PGM5 ATP13A1 EMX2 LTBP2 ZEB2 TLK2 B2M ITGBL1 RORB
ATP1B4 BANK1 WNT5A XRN1 ROCK1 MGAT2 IRF9 NT5C3A PTPRR RIMS2 RAPGEF6 F3 LEMD1 HOXA13 BEX3 PPARGC1A PCDHGC3 IFNB1 BBX NOG IRS2 JKAMP MXI1 CACNB2 CUL2
